Organism: Homo sapiens
Source: HGNC gene groups

Members (3):
- PARVA (parvin alpha)
- PARVB (parvin beta)
- PARVG (parvin gamma)

Gene group: Parvins (PARV)
The parvins are a family of proteins involved in linking integrins and associated proteins with intracellular pathways that regulate actin cytoskeletal dynamics and cell survival. References: PMID:16314921.
Identifier: HGNC group 673
